PAX3 (paired box 3)
Homo sapiens, ChEA3 tissue library, other lower GI

Content: genes co-expressed with the factor in samples of this tissue

Co-expressed genes (300):
IRS4, GRM8, HTR2C, PTF1A, OTX2, SLC13A4, SLC39A12, F5, PA2G4P1, KRT8P10, CLIC6, NCAN, TTR, CELA3A, ATP4B, DLK1, CPA2, PRSS3P2, PRSS1, WIF1, NUCLEOLINP2, CCKAR, CPA1, CELA2B, RPSAP23,
THAP12P6, HINT1P2, RP11-166J22.1, RP5-837J1.1, MFRP, NDUFB9P2, AC114755.4, AMY2B, NECAP1P1, RP11-543E8.2, RPSAP28, PRSS3P3, RP11-329A14.2, RPL7P5, RPL36AP6, AC017079.3, CNMD, RP11-810O3.2, CELA3B, BARHL2, PNLIPRP1, RP4-803A2.1, RPS15AP25, RP11-28P17.3, AC000077.2,
RP11-96L14.8, RPS15AP9, COL9A1, AC099535.4, CEL, NPM1P8, CTRB2, RP11-147K6.2, RP11-429H5.1, EIF5P1, AHCYP8, RPS7P6, RPS23P7, UTS2R, CLPS, PRSS3P5, CASR, RP3-406A7.1, RP11-92C4.4, OPCML, RP6-29D12.3, LIPF, CABP2, SYCN, DACT1,
AC108039.1, CLDN18, ATP5MC2P1, MTHFD2P5, RP11-334L9.1, COL4A5, AHCYP7, CTRB1, KIRREL2, CUX2, CTRL, TRIL, EEF1A1P15, AHCYP5, DPP3P1, AC006445.6, CTD-2501O3.2, PAICSP2, RPSAP31, PNLIP, CELA1, PRSS3P4, RPL17P51, SLC4A10, ALDH7A1P3,
RP5-1108M17.5, MT1P3, SAR1AP1, PRSS3P1, AIFM3, FLT1P1, RPLP0P11, RAD23BP2, RP11-467N20.7, COL4A6, EEF1A1P27, MTHFD2P7, PCDHGB6, RP11-305L7.5, BTF3P9, BTBD17, CTA-714B7.4, MRPL2P1, RP11-759L5.2, PES1P2, MEIS2, RP11-109P14.8, RP11-958J22.2, API5P1, COL9A3,
COL2A1, HNRNPA3P16, ZIC1, CCT4P1, RAB9B, CTC-398G3.2, PRDM16, NEUROG1, EEF1A1P10, RP11-313E4.1, SNRPGP8, RAP1BP1, RAB1C, RP13-75G22.1, RPL10L, AC021021.1, BIRC8, LMX1A, RP11-716A19.3, RP11-286H14.4, RP11-241F15.9, CFL1P4, RP11-396C23.3, AC234582.1, TRPM3,
RP11-815J4.5, C1DP2, RP11-481K9.4, RP3-426I6.2, RP11-77P16.1, HLA-DRB8, IGLON5, ASS1P6, WDR82P2, RP11-39C10.1, COLEC12, ARL2BPP2, PRKAR1AP1, PHF2P2, NRK, LA16C-3G11.7, SLC25A5P8, ATP5PBP7, ITGA9, PSCA, ZIC4, SHH, SLC20A2, WNT2B, RSPO2,
RP11-355K23B.1, AMH, FOXA1, RP11-615I2.3, RP11-107C16.2, AHCYP2, MN1, SLIT2, NKD1, SDC4P, VSTM2A, RP5-836E8.1, PLS3, COX6CP10, FZD8, KLHL15, STOX2, IGDCC4, RP11-347C18.1, EDIL3, COL8A2, NCAM1, PDE5A, BTF3L4P3, KANK4,
CTD-2620I22.2, MSNP1, RAX, RP11-672L10.5, COPS5P1, FXYD6P1, MYORG, FTH1P5, RP11-204K16.1, DMD, PCSK2, CHCHD3P1, GNAI2P1, GRIK5, CLIC1P1, NACA3P, ABHD2, FZD7, FOXO6, HNRNPCP10, GPC4, RP11-451J24.1, NELL1, PLPPR1, IGFBPL1,
GDF10, SLITRK2, PABPC1P10, SHC1P1, AC009502.1, RPL7AP38, RP11-343B5.1, PRR9, AC005014.5, ABCF2P1, SNRPCP8, MEST, RPSAP25, LCN9, RP11-350D17.3, PRDM11, RP11-524L6.2, SSXP10, PDIA2, FTH1P2, ANXA10, VDAC1P10, CTD-2643K12.1, ZIC2, PPIL1P1,
CTD-2122P11.1, RP11-322A17.1, TMTC2, BSX, EEF1B2P2, RHBDF1P1, COL20A1, RPE65, SAP30L, PKD1P5, RMND5A, GPC3, FZD1, ELAPOR2, EEF1A1P5, SOX9, CASK, PLXNA4, ZNF827, VANGL2, SLITRK1, ARHGEF26, CTPS2, ANKMY2, PLPPR3,
ENPP2, TRIM44, SOX3, SOX21, ATP5F1BP1, MAN1A2P1, RP11-136G2.1, ZFTA, FOXP2, GFRA3, PCDHGB4, INSM1, PCP4, GPRASP2, RP11-543B16.2, KIF13A, WASF4P, GIP, IGSF3, KIAA0408, MPDZ, SBF1P1, FBN2, RP11-417L14.1, DRD5P2
